Organism: Mus musculus
Source: DIANA-TarBase v9

Targets supported by HITS-CLIP (116):
- Tnrc6b (trinucleotide repeat containing 6b)
- Actb (actin, beta)
- Blcap (bladder cancer associated protein)
- Stt3b (STT3, subunit of the oligosaccharyltransferase complex, homolog B (S. cerevisiae))
- Usp9x (ubiquitin specific peptidase 9, X chromosome)
- Alcam (activated leukocyte cell adhesion molecule)
- C4b (complement C4B)
- Chd7 (chromodomain helicase DNA binding protein 7)
- Chd1 (chromodomain helicase DNA binding protein 1)
- Selenop (selenoprotein P)
- Npat (nuclear protein in the AT region)
- Cnnm4 (cyclin M4)
- Dnaja1 (DnaJ heat shock protein family (Hsp40) member A1)
- Atp1b1 (ATPase, Na+/K+ transporting, beta 1 polypeptide)
- Ythdf2 (YTH N6-methyladenosine RNA binding protein 2)
- Furin (furin, paired basic amino acid cleaving enzyme)
- Smg1 (SMG1 nonsense mediated mRNA decay associated PI3K related kinase)
- Plekho2 (pleckstrin homology domain containing O2)
- Nsd3 (nuclear receptor binding SET domain protein 3)
- Eea1 (early endosome antigen 1)
- Atp11c (ATPase, class VI, type 11C)
- Phf6 (PHD finger protein 6)
- Bet1 (Bet1 golgi vesicular membrane trafficking protein)
- Ttc14 (tetratricopeptide repeat domain 14)
- Fkbp1a (FK506 binding protein 1a)
- Cox5a (cytochrome c oxidase subunit 5A)
- Hsp90b1 (heat shock protein 90, beta (Grp94), member 1)
- Elovl1 (ELOVL fatty acid elongase 1)
- Hibadh (3-hydroxyisobutyrate dehydrogenase)
- Wnk1 (WNK lysine deficient protein kinase 1)
- Atp6v1b2 (ATPase, H+ transporting, lysosomal V1 subunit B2)
- Dync1h1 (dynein cytoplasmic 1 heavy chain 1)
- Ndufs4 (NADH:ubiquinone oxidoreductase core subunit S4)
- Stag2 (STAG2 cohesin complex component)
- Capns1 (calpain, small subunit 1)
- Polr2a (polymerase (RNA) II (DNA directed) polypeptide A)
- Calm1 (calmodulin 1)
- Acsl4 (acyl-CoA synthetase long-chain family member 4)
- Vdac2 (voltage-dependent anion channel 2)
- Tmed4 (transmembrane p24 trafficking protein 4)
- Scd1 (stearoyl-Coenzyme A desaturase 1)
- Smarca4 (SWI/SNF related, matrix associated, actin dependent regulator of chromatin, subfamily a, member 4)
- Sik1 (salt inducible kinase 1)
- Hnrnpu (heterogeneous nuclear ribonucleoprotein U)
- Lgals9 (lectin, galactose binding, soluble 9)
- Zbtb34 (zinc finger and BTB domain containing 34)
- Ankrd17 (ankyrin repeat domain 17)
- Synrg (synergin, gamma)
- Ipo5 (importin 5)
- Ubn2 (ubinuclein 2)
- H3f3b (H3.3 histone B)
- Slc25a23 (solute carrier family 25 (mitochondrial carrier; phosphate carrier), member 23)
- Srsf6 (serine and arginine-rich splicing factor 6)
- Npepps (aminopeptidase puromycin sensitive)
- Ugt2b5 (UDP glucuronosyltransferase 2 family, polypeptide B5)
- Taok1 (TAO kinase 1)
- Cers6 (ceramide synthase 6)
- Aco1 (aconitase 1)
- Mal2 (mal, T cell differentiation protein 2)
- Nmt1 (N-myristoyltransferase 1)
- Hnrnpl (heterogeneous nuclear ribonucleoprotein L)
- Nras (Nras proto-oncogene, GTPase)
- Cps1 (carbamoyl-phosphate synthetase 1)
- Hp1bp3 (heterochromatin protein 1, binding protein 3)
- Ubr7 (ubiquitin protein ligase E3 component n-recognin 7 (putative))
- Psmd2 (proteasome (prosome, macropain) 26S subunit, non-ATPase, 2)
- Ddx5 (DEAD box helicase 5)
- Nsd1 (nuclear receptor-binding SET-domain protein 1)
- Atg2b (autophagy related 2B)
- Nav1 (neuron navigator 1)
- Myo1c (myosin IC)
- Rfx7 (regulatory factor X, 7)
- Psmd6 (proteasome (prosome, macropain) 26S subunit, non-ATPase, 6)
- Ppp6c (protein phosphatase 6, catalytic subunit)
- Arid5b (AT-rich interaction domain 5B)
- Mtmr9 (myotubularin related protein 9)
- Lcmt1 (leucine carboxyl methyltransferase 1)
- Pmaip1 (phorbol-12-myristate-13-acetate-induced protein 1)
- Frmd4b (FERM domain containing 4B)
- Sar1a (secretion associated Ras related GTPase 1A)
- Dbf4 (DBF4 zinc finger)
- Ugp2 (UDP-glucose pyrophosphorylase 2)
- Pcx (pyruvate carboxylase)
- Nrdc (nardilysin convertase)
- Jarid2 (jumonji and AT-rich interaction domain containing 2)
- Dcp2 (decapping mRNA 2)
- Fbxl20 (F-box and leucine-rich repeat protein 20)
- Vasp (vasodilator-stimulated phosphoprotein)
- Dbt (dihydrolipoamide branched chain transacylase E2)
- Git2 (GIT ArfGAP 2)
- Uty (ubiquitously transcribed tetratricopeptide repeat containing, Y-linked)
- Hnrnpul1 (heterogeneous nuclear ribonucleoprotein U-like 1)
- Med13 (mediator complex subunit 13)
- Osbpl9 (oxysterol binding protein-like 9)
- Atp7a (ATPase, copper transporting, alpha polypeptide)
- Noc4l (NOC4 like)
- Gnb2 (guanine nucleotide binding protein (G protein), beta 2)
- Dock10 (dedicator of cytokinesis 10)
- Smg7 (SMG7 nonsense mediated mRNA decay factor)
- Hif1a (hypoxia inducible factor 1, alpha subunit)
- Hspa4 (heat shock protein family A (Hsp70) member 4)
- Abl2 (ABL proto-oncogene 2, non-receptor tyrosine kinase)
- Gabarap (gamma-aminobutyric acid receptor associated protein)
- Atp2b1 (ATPase, Ca++ transporting, plasma membrane 1)
- Gdi2 (GDP dissociation inhibitor 2)
- Tlk1 (tousled-like kinase 1)
- Cux1 (cut-like homeobox 1)
- Ago1 (argonaute RISC catalytic subunit 1)
- Acvr2a (activin receptor IIA)
- Pdxdc1 (pyridoxal-dependent decarboxylase domain containing 1)
- Clic4 (chloride intracellular channel 4)
- Atf7 (activating transcription factor 7)
- Slc26a1 (solute carrier family 26 (sulfate transporter), member 1)
- Kif5b (kinesin family member 5B)
- Mef2a (myocyte enhancer factor 2A)
- Fbxo9 (F-box protein 9)

Targets supported by Luciferase Reporter Assay (1):
Zeb2

Targets supported by qCLASH (9):
Arf4 Kdm6a Mib1 Msn Ncf4 Npm1 Ppp1r15b Rps6 Taf15

microRNA: mmu-miR-192-5p
